# nail-patella syndrome

Organism: Xenopus tropicalis
Source: Alliance of Genome Resources disease annotations
Evidence codes: IEA electronic annotation

A syndrome characterized by nail dysplasia and absent or hypoplastic patellae that has material basis in heterozygous mutation in the LMX1B gene on chromosome 9q33.3.

Associated genes (2):
- ldb1 (LIM domain binding 1): implicated via orthology, IEA based on Ldb1 (Mmu)
- lmx1b (LIM homeobox transcription factor 1, beta, gene 1): implicated via orthology, IEA based on LMX1B (Hsa), Lmx1b (Mmu)

Identifier: DOID:9467
Synonyms: Fong disease; hereditary onychoostedysplasia; Hereditary Onycho-Osteodysplasia; Hereditary Osteo-Onychodysplasia; iliac horn syndrome; NPS
Parent terms: is a autosomal dominant disease; is a syndrome; is a arthropathy; is a nail disease; is a Multiple Abnormalities
